GO term: response to wortmannin
Species: Mus musculus
Database: Gene Ontology annotations
Description: Any process that results in a change in state or activity of a cell or an organism (in terms of movement, secretion, enzyme production, gene expression, etc.) as a result of a wortmannin stimulus.
Identifier: GO:1904567
Synonyms: response to wartmannin
Parent terms: is a response to ketone
Child terms with annotated genes: cellular response to wortmannin (3)
Aspect: biological process
Evidence codes: IDA direct assay; IEA electronic annotation; ISO sequence orthology

Genes annotated directly (2):
- Abcc2 (ATP-binding cassette, sub-family C member 2): acts upstream of or within, IDA (occurs in plasma membrane) PMID:32753644
- Fgf2 (fibroblast growth factor 2): involved in, ISO; IEA

Further genes annotated to more specific terms (3):
Cdc5l, Cdc5lrt8, Cdc5lrt9
